Gene set: histone arginine methylation (GO:0034969)
Species: Drosophila melanogaster
Database: FlyEnrichr library GO Biological Process GeneRIF Predicted zscore
Set type: genes predicted for the term from their co-expression with genes already linked to it

Genes (12):
Tudor-SN, egg, Cbp80, Ada3, Prp40, Caf1-55, nito, Uba2, CoRest, Chro, polo, Hel25E
